Organism: Homo sapiens
Source: miEAA, miRTarBase mature

microRNAs (83):
hsa-miR-4736, hsa-miR-26b-5p, hsa-miR-513c-3p, hsa-miR-3622a-5p, hsa-miR-199b-3p, hsa-miR-6868-5p, hsa-miR-6807-3p, hsa-miR-6124, hsa-miR-4666a-3p, hsa-let-7f-1-3p, hsa-miR-606, hsa-miR-5003-3p, hsa-miR-8073, hsa-miR-3924, hsa-miR-7150, hsa-let-7b-3p, hsa-miR-1207-5p, hsa-miR-509-3-5p, hsa-miR-936, hsa-miR-7159-5p, hsa-miR-6083, hsa-miR-410-3p, hsa-miR-4795-3p, hsa-miR-5700, hsa-miR-548g-3p,
hsa-miR-215-5p, hsa-miR-221-5p, hsa-miR-4760-3p, hsa-miR-5011-5p, hsa-miR-29b-2-5p, hsa-miR-26a-5p, hsa-miR-340-5p, hsa-miR-4423-3p, hsa-miR-5585-5p, hsa-miR-221-3p, hsa-let-7a-3p, hsa-miR-4722-5p, hsa-miR-1277-5p, hsa-miR-4476, hsa-miR-1252-5p, hsa-miR-192-5p, hsa-miR-425-5p, hsa-miR-4465, hsa-miR-873-5p, hsa-miR-4763-3p, hsa-miR-3671, hsa-miR-300, hsa-miR-381-3p, hsa-miR-607, hsa-miR-490-3p,
hsa-miR-222-5p, hsa-miR-190a-3p, hsa-miR-548ax, hsa-miR-3129-5p, hsa-miR-659-3p, hsa-miR-4738-3p, hsa-miR-548ao-5p, hsa-miR-199a-3p, hsa-miR-98-3p, hsa-miR-616-3p, hsa-miR-4698, hsa-miR-150-3p, hsa-miR-1286, hsa-miR-6806-5p, hsa-miR-513a-3p, hsa-miR-4418, hsa-miR-5582-5p, hsa-miR-217-5p, hsa-miR-548e-5p, hsa-miR-509-5p, hsa-miR-5692a, hsa-miR-548n, hsa-miR-5697, hsa-miR-1297, hsa-miR-3606-3p,
hsa-miR-4533, hsa-miR-1263, hsa-miR-548l, hsa-miR-421, hsa-miR-651-3p, hsa-miR-29b-1-5p, hsa-miR-6876-5p, hsa-miR-299-5p

microRNA set: CREBZF
